Organism: Mus musculus
Source: RegNetwork

Targets (4):
- Eif4g1 (eukaryotic translation initiation factor 4, gamma 1)
- Fezf2 (Fez family zinc finger 2)
- Itga3 (integrin alpha 3)
- Ncdn (neurochondrin)

Regulator: mmu-miR-106b-3p
